peripheral nervous system disease
Homo sapiens, DISEASES (Jensen lab), knowledge channel; confidence from 1 to 5

A nervous system disease that affects the peripheral nervous system.

Identifier: DOID:574
Synonyms: peripheral nerve disease; peripheral nerve diseases; peripheral nervous system diseases; Peripheral Nervous System Disorders; PNS (peripheral nervous system) diseases; PNS Disease
Parent terms: is a nervous system disease
Child terms with annotated genes: autoimmune disease of peripheral nervous system (1); mitochondrial DNA depletion syndrome 6 (1); leprosy (6); autonomic nervous system disease (7); mononeuropathy (8); peripheral nervous system neoplasm (11); polyneuropathy (11); neuritis (8); nerve compression syndrome (8); neuropathy (489); Neuralgia (1); Amyloid Neuropathies (12); Congenital Pain Insensitivity (2)
Further genes annotated only to more specific terms: 311

Genes annotated directly: confidence 4, UniProtKB-KW (83):
- ACOX1 (acyl-CoA oxidase 1)
- ALG14 (ALG14 UDP-N-acetylglucosaminyltransferase subunit)
- ALG2 (ALG2 alpha-1,3/1,6-mannosyltransferase)
- AP1S1 (adaptor related protein complex 1 subunit sigma 1)
- APOA1 (apolipoprotein A1)
- ATL1 (atlastin GTPase 1)
- ATL3 (atlastin GTPase 3)
- ATP11A (ATPase phospholipid transporting 11A)
- CADM3 (cell adhesion molecule 3)
- CCT5 (chaperonin containing TCP1 subunit 5)
- CFAP276 (cilia and flagella associated protein 276)
- COL13A1 (collagen type XIII alpha 1 chain)
- COQ7 (coenzyme Q7, hydroxylase)
- CTDP1 (CTD phosphatase 1)
- DCAF8 (DDB1 and CUL4 associated factor 8)
- DGUOK (deoxyguanosine kinase)
- DHX16 (DEAH-box helicase 16)
- DIAPH3 (diaphanous related formin 3)
- DMXL2 (Dmx like 2)
- DNAJC3 (DnaJ heat shock protein family (Hsp40) member C3)
- DNAJC30 (DnaJ heat shock protein family (Hsp40) member C30)
- DPAGT1 (dolichyl-phosphate N-acetylglucosaminephosphotransferase 1)
- DST (dystonin)
- EMILIN1 (elastin microfibril interfacer 1)
- FBLN5 (fibulin 5)
- FBXO38 (F-box protein 38)
- FDXR (ferredoxin reductase)
- FLVCR1 (FLVCR choline and heme transporter 1)
- GAN (gigaxonin)
- GBE1 (1,4-alpha-glucan branching enzyme 1)
- GBF1 (golgi brefeldin A resistant guanine nucleotide exchange factor 1)
- IARS2 (isoleucyl-tRNA synthetase 2, mitochondrial)
- ITPR3 (inositol 1,4,5-trisphosphate receptor type 3)
- JAG1 (jagged canonical Notch ligand 1)
- KLC2 (kinesin light chain 2)
- LRP4 (LDL receptor related protein 4)
- MT-CO1 (mitochondrially encoded cytochrome c oxidase I)
- MT-CO3 (mitochondrially encoded cytochrome c oxidase III)
- MT-CYB (mitochondrially encoded cytochrome b)
- MT-ND2 (mitochondrially encoded NADH dehydrogenase 2)
- MT-ND5 (mitochondrially encoded NADH dehydrogenase 5)
- MYH14 (myosin heavy chain 14)
- MYO9A (myosin IXA)
- NDUFS2 (NADH:ubiquinone oxidoreductase core subunit S2)
- NEMF (nuclear export mediator factor)
- NUDT2 (nudix hydrolase 2)
- OTOF (otoferlin)
- PDXK (pyridoxal kinase)
- PMP2 (peripheral myelin protein 2)
- POLG (DNA polymerase gamma, catalytic subunit)
- POLR3B (RNA polymerase III subunit B)
- PRDM12 (PR/SET domain 12)
- PREPL (prolyl endopeptidase like)
- PRICKLE2 (prickle planar cell polarity protein 2)
- PRICKLE3 (prickle planar cell polarity protein 3)
- PSMC3 (proteasome 26S subunit, ATPase 3)
- REEP1 (receptor accessory protein 1)
- RFC1 (replication factor C subunit 1)
- RPIA (ribose 5-phosphate isomerase A)
- RRM2B (ribonucleotide reductase regulatory TP53 inducible subunit M2B)
- RTN2 (reticulon 2)
- SCN11A (sodium voltage-gated channel alpha subunit 11)
- SLC18A3 (solute carrier family 18 member A3)
- SLC25A1 (solute carrier family 25 member 1)
- SLC25A19 (solute carrier family 25 member 19)
- SLC5A6 (solute carrier family 5 member 6)
- SLC5A7 (solute carrier family 5 member 7)
- SNAP25 (synaptosome associated protein 25)
- SNAP29 (synaptosome associated protein 29)
- SORD (sorbitol dehydrogenase)
- SPTAN1 (spectrin alpha, non-erythrocytic 1)
- SPTBN4 (spectrin beta, non-erythrocytic 4)
- SPTLC2 (serine palmitoyltransferase long chain base subunit 2)
- SYT2 (synaptotagmin 2)
- TECPR2 (tectonin beta-propeller repeat containing 2)
- TFG (trafficking from ER to golgi regulator)
- TMEM43 (transmembrane protein 43)
- TWNK (twinkle mtDNA helicase)
- TYMP (thymidine phosphorylase)
- UQCRC1 (ubiquinol-cytochrome c reductase core protein 1)
- VAMP1 (vesicle associated membrane protein 1)
- VRK1 (VRK serine/threonine kinase 1)
- VWA1 (von Willebrand factor A domain containing 1)

Genes annotated directly: confidence 5, MedlinePlus | confidence 4, UniProtKB-KW (91):
GJB1, IGHMBP2, HARS1, CHRND, MCM3AP, GDAP1, DNAJB2, MTMR2, MUSK, AIFM1, DNM2, TRIM2, PMP22, RAB7A, MT-ND4L, NDRG1, CHAT, KARS1, MT-ND1, LMNA, TTR, YARS1, CHRNE, NAGLU, MFN2,
NGF, HSPB8, CHRNA1, LRSAM1, KIF1B, HSPB3, DYNC1H1, RETREG1, TRPV4, HK1, SPG11, NEFH, PDK3, EGR2, HSPB1, ATP1A1, AGRN, DCTN1, KIF1A, PRPS1, FIG4, SBF2, BSCL2, MORC2, LITAF,
PRX, SLC12A6, MED25, COLQ, MME, AARS1, MT-ND6, SH3TC2, COX6A1, MPV17, SIGMAR1, INF2, DNMT1, HINT1, ABHD12, CNTNAP1, CHRNB1, SPTLC1, SLC25A46, GARS1, SURF1, MT-ATP6, FGD4, GFPT1, DOK7,
MT-ND4, BAG3, DHTKD1, VCP, PLEKHG5, WNK1, COA7, ELP1, GNB4, SCN4A, NEFL, RAPSN, ATP7A, SBF1, MARS1, WARS1

Genes annotated directly: confidence 5, MedlinePlus (34):
ATP2A1, SETX, SCN9A, DRP2, SGPL1, JPH1, MYCN, PHOX2A, IL6R, LMO1, PLEC, CHN1, COL1A1, OPA3, GSTM1, KIF21A, SEPTIN9, COL5A1, TUBB2B, ALK, BARD1, TUBB3, BGN, FRMD7, KIF5A,
PHOX2B, PTRH2, TNF, ERBB2, SCO2, COL11A1, ARHGEF10, DCTN2, MAFB
